# abnormal coping response

Organism: Mus musculus
Source: Mouse Genome Informatics, Mammalian Phenotype annotations of single-gene genotypes

altered ability to respond productively to a stressful situation or stimulus, or failure to seek pleasurable stimuli

Genes whose perturbation gives this phenotype (10):
- Afm (afamin): Afm<tm1a(KOMP)Wtsi>/Afm<tm1a(KOMP)Wtsi>
- Asxl1 (ASXL transcriptional regulator 1): Asxl1<tm1a(EUCOMM)Wtsi>/Asxl1<+>
- Elmod1 (ELMO/CED-12 domain containing 1): Elmod1<tm1a(EUCOMM)Hmgu>/Elmod1<tm1a(EUCOMM)Hmgu>
- Entpd1 (ectonucleoside triphosphate diphosphohydrolase 1): Entpd1<tm1a(EUCOMM)Wtsi>/Entpd1<tm1a(EUCOMM)Wtsi>
- Epc1 (enhancer of polycomb homolog 1): Epc1<tm1a(EUCOMM)Wtsi>/Epc1<+>
- Hgs (HGF-regulated tyrosine kinase substrate): Hgs<tm1a(EUCOMM)Wtsi>/Hgs<+>
- Med18 (mediator complex subunit 18): Med18<tm1a(EUCOMM)Wtsi>/Med18<+>
- Mta3 (metastasis associated 3): Mta3<tm3a(KOMP)Wtsi>/Mta3<+>
- Mysm1 (myb-like, SWIRM and MPN domains 1): Mysm1<tm1a(KOMP)Wtsi>/Mysm1<tm1a(KOMP)Wtsi>
- Zfp715 (zinc finger protein 715): Zfp715<tm1a(EUCOMM)Hmgu>/Zfp715<tm1a(EUCOMM)Hmgu>

Further genes annotated to more specific terms (56):
- Adad2 (adenosine deaminase domain containing 2)
- Adgrb2 (adhesion G protein-coupled receptor B2)
- Adra2c (adrenergic receptor, alpha 2c)
- Arhgef10 (Rho guanine nucleotide exchange factor 10)
- B3galt2 (UDP-Gal:betaGlcNAc beta 1,3-galactosyltransferase, polypeptide 2)
- Cer1 (cerberus 1, DAN family BMP antagonist)
- Chst3 (carbohydrate sulfotransferase 3)
- Clvs1 (clavesin 1)
- Csf1r (colony stimulating factor 1 receptor)
- Dgkh (diacylglycerol kinase, eta)
- Dntt (deoxynucleotidyltransferase, terminal)
- Elof1 (ELF1 homolog, elongation factor 1)
- Fam161a (family with sequence similarity 161, member A)
- Fgf13 (fibroblast growth factor 13)
- Gad2 (glutamic acid decarboxylase 2)
- Garem2 (GRB2 associated regulator of MAPK1 subtype 2)
- Gnpat (glyceronephosphate O-acyltransferase)
- Grin2b (glutamate receptor, ionotropic, NMDA2B (epsilon 2))
- Hdac4 (histone deacetylase 4)
- Hnf4g (hepatocyte nuclear factor 4, gamma)
- Htr2c (5-hydroxytryptamine (serotonin) receptor 2C)
- Jup (junction plakoglobin)
- Kmt2d (lysine (K)-specific methyltransferase 2D)
- Lmtk3 (lemur tyrosine kinase 3)
- Lrtm2 (leucine-rich repeats and transmembrane domains 2)
- Mag (myelin-associated glycoprotein)
- Ncald (neurocalcin delta)
- Nos1 (nitric oxide synthase 1, neuronal)
- Oprd1 (opioid receptor, delta 1)
- Oprm1 (opioid receptor, mu 1)
- P2rx7 (purinergic receptor P2X, ligand-gated ion channel, 7)
- Parp8 (poly (ADP-ribose) polymerase family, member 8)
- Pcdh17 (protocadherin 17)
- Pde1b (phosphodiesterase 1B, Ca2+-calmodulin dependent)
- Phf8 (PHD finger protein 8)
- Pianp (PILR alpha associated neural protein)
- Pitx3 (paired-like homeodomain transcription factor 3)
- Ppp1r9b (protein phosphatase 1, regulatory subunit 9B)
- Qrfp (pyroglutamylated RFamide peptide)
- Rnf180 (ring finger protein 180)
- Rrp8 (ribosomal RNA processing 8)
- Slc12a6 (solute carrier family 12, member 6)
- Slc18a2 (solute carrier family 18 (vesicular monoamine), member 2)
- Slc24a3 (solute carrier family 24 (sodium/potassium/calcium exchanger), member 3)
- Slitrk1 (SLIT and NTRK-like family, member 1)
- Slitrk2 (SLIT and NTRK-like family, member 2)
- St3gal4 (ST3 beta-galactoside alpha-2,3-sialyltransferase 4)
- Tac1 (tachykinin 1)
- Tafa2 (TAFA chemokine like family member 2)
- Tnf (tumor necrosis factor)
- Tph2 (tryptophan hydroxylase 2)
- Tsc2 (TSC complex subunit 2)
- Uchl1 (ubiquitin carboxy-terminal hydrolase L1)
- Wfs1 (wolframin ER transmembrane glycoprotein)
- Zfp521 (zinc finger protein 521)
- Zzef1 (zinc finger, ZZ-type with EF hand domain 1)

Identifier: MP:0003062
Parent terms: is a abnormal depression-related behavior
Child terms with annotated genes: increased coping response (36); decreased coping response (20)
